cataract 10 multiple types
Rattus norvegicus, Alliance of Genome Resources disease annotations

A cataract that has material basis in heterozygous mutation in the CRYBA1 gene on chromosome 17q11.

Identifier: DOID:0110258
Synonyms: CRYBA1-RELATED DISORDER; CTRCT10
Parent terms: is a autosomal dominant disease; is a cataract
Evidence codes: IEA electronic annotation

Associated genes (1):
- Cryba1 (crystallin, beta A1): implicated via orthology, IEA based on CRYBA1 (Hsa), Cryba1 (Mmu)
